Organism: Homo sapiens
Source: Harmonizome dataset GeneRIF Biological Term Annotations
Set type: biological term
Association: gene-biological term associations from literature-supported statements describing functions of genes
Measurement: association by literature curation

Genes (29):
MIR34A CTNNB1 NCOA3 AR MIR155 MIR20A TXNIP MIR29C CDKN1A PTEN MIR17 E2F1 TP53 HSPA8 KCNH2 MIRLET7A1 BECN1 MIR22 MIR29A HBP1 TP53INP1 SMAD7 GOLGA2 ARG2 SOCS6
MYC FOXO3 KAT2B CANX

Gene list: mir175p
